prostate disease
Drosophila melanogaster, Alliance of Genome Resources disease annotations

Pathological processes involving the PROSTATE or its component tissues.

Identifier: DOID:47
Synonyms: prostatic disease; prostatic diseases
Parent terms: is a male reproductive system disease
Child terms with annotated genes: prostatic hypertrophy (11); prostate calculus (1); prostatitis (3); Prostatic Neoplasms (292)
Evidence codes: IEA electronic annotation

Associated genes (46):
- Acph-1 (Acid phosphatase 1): implicated via orthology, IEA based on ACP3 (Hsa)
- Amacr (Alpha-methylacyl-CoA racemase): marker via orthology, IEA based on AMACR (Hsa)
- Art4 (Arginine methyltransferase 4): marker via orthology, IEA based on CARM1 (Hsa)
- aurA (aurora A): marker via orthology, IEA based on AURKA (Hsa), AURKB (Hsa)
- bnl (branchless): marker via orthology, IEA based on FGF6 (Hsa)
- Bsg (Basigin): implicated via orthology, IEA based on BSG (Hsa)
- Cdk1 (Cyclin-dependent kinase 1): implicated via orthology, IEA based on CDK1 (Hsa)
- CG17239 (uncharacterized protein): marker via orthology, IEA based on PRSS2 (Hsa)
- CG31954 (uncharacterized protein): marker via orthology, IEA based on PRSS2 (Hsa)
- CG43366 (uncharacterized protein): implicated via orthology, IEA based on SERPINF1 (Hsa)
- CG6656 (uncharacterized protein): implicated via orthology, IEA based on ACP3 (Hsa)
- CG8299 (uncharacterized protein): marker via orthology, IEA based on PRSS2 (Hsa)
- CG9449 (uncharacterized protein): implicated via orthology, IEA based on ACP3 (Hsa)
- CG9451 (uncharacterized protein): implicated via orthology, IEA based on ACP3 (Hsa)
- CG9452 (uncharacterized protein): implicated via orthology, IEA based on ACP3 (Hsa)
- dap (dacapo): marker via orthology, IEA based on CDKN1B (Hsa)
- Dif (Dorsal-related immunity factor): marker via orthology, IEA based on RELA (Hsa)
- dl (dorsal): marker via orthology, IEA based on RELA (Hsa)
- fz4 (frizzled 4): marker via orthology, IEA based on FZD4 (Hsa)
- HDAC1 (Histone deacetylase 1): marker via orthology, IEA based on HDAC1 (Hsa)
- hep (hemipterous): marker via orthology, IEA based on MAP2K7 (Hsa)
- InR (Insulin-like receptor): marker via orthology, IEA based on INSR (Hsa)
- Jra (Jun-related antigen): implicated via orthology, IEA based on JUN (Hsa) | marker via orthology, IEA based on JUN (Hsa)
- lic (licorne): implicated via orthology, IEA based on MAP2K6 (Hsa)
- Mad1 (Mitotic arrest-deficient 1): implicated via orthology, IEA based on MAD1L1 (Hsa)
- Manf (Mesencephalic astrocyte-derived neurotrophic factor): implicated via orthology, IEA based on MANF (Hsa)
- Med (Medea): marker via orthology, IEA based on SMAD4 (Hsa)
- Mkk4 (MAP kinase kinase 4): marker via orthology, IEA based on MAP2K4 (Hsa)
- Np (Notopleural): marker via orthology, IEA based on ST14 (Hsa)
- p53 (p53): marker via orthology, IEA based on TP63 (Hsa)
- Phb1 (Prohibitin 1): marker via orthology, IEA based on PHB1 (Hsa)
- put (punt): implicated via orthology, IEA based on ACVR2A (Hsa)
- Pvr (PDGF- and VEGF-receptor related): marker via orthology, IEA based on CSF1R (Hsa), FLT1 (Hsa) | implicated via orthology, IEA based on FLT1 (Hsa)
- Rrp1 (Recombination repair protein 1): implicated via orthology, IEA based on APEX1 (Hsa) | marker via orthology, IEA based on APEX1 (Hsa)
- Sb (Stubble): marker via orthology, IEA based on ST14 (Hsa)
- Ser12 (Serine protease 12): marker via orthology, IEA based on PRSS2 (Hsa)
- Sod2 (Superoxide dismutase 2 (Mn)): implicated via orthology, IEA based on SOD2 (Hsa)
- Spn85F (Serpin 85F): implicated via orthology, IEA based on SERPINF1 (Hsa)
- Tak1 (TGF-beta activated kinase 1): implicated via orthology, IEA based on MAP3K7 (Hsa)
- Takl1 (Tak1-like 1): implicated via orthology, IEA based on MAP3K7 (Hsa)
- tefu (telomere fusion): marker via orthology, IEA based on ATM (Hsa)
- Timp (Tissue inhibitor of metalloproteases): marker via orthology, IEA based on TIMP4 (Hsa)
- Tip60 (Tat interactive protein 60kDa): marker via orthology, IEA based on KAT5 (Hsa)
- Try29F (Trypsin 29F): marker via orthology, IEA based on PRSS2 (Hsa)
- usp (ultraspiracle): marker via orthology, IEA based on Rxra (Rno)
- ZnT41F (Zinc transporter 41F): marker via orthology, IEA based on SLC30A4 (Hsa)

Further genes annotated to more specific terms (256):
NKAIN, scw, SmE, Cyp9c1, Pdk1, MrgBP, SamDC, lok, Pms2, deltaTry, ARY, Cyp9b1, Cyp9b2, Cyp6a23, Idgf4, Dp1, Atf3, drk, TH1, St1, mTor, Cdk12, Cyp6a13, Oatp58Db, CG32270,
Tehao, Pal2, Fak, upSET, CG7054, cact, Adsl, Su(var)205, Pkcdelta, GstT2, CG30031, Cyp6a9, betaTub97EF, Hasp, Nos, Cyp6a8, jar, Cyp6a17, Raf, CG32271, Cyp9f2, CycA, Cyp6a21, Fadd, CG9436,
BI-1, E2f1, Cyp6a14, Tsp66E, Kdm4B, betaTry, Idgf6, CG10863, alpha-Cat, epsilonTry, shf, Acsl, Cht7, Kdm5, Hmbs, Ehbp1, Idgf1, Cyp6a20, CG10298, gammaTry, da, raskol, CG5966, Pebp1, twe,
Kdm4A, CycD, Cyp317a1, CG16998, SerRS, Mmp1, CG30025, Cyp9h1, alphaTry, porin, Cdk4, HtrA2, Phlpp, Cyp312a1, CadN, CycE, HnRNP-K, Ogg1, Oatp33Ea, Det, tai, Rbf, GstT1, Amph, Cyp6a18,
CG17140, TSG101, mts, PH4alphaNE2, Ras85D, fabp, hiw, Oatp58Dc, Lpt, arm, CG6180, dpp, Ostgamma, Cyp6v1, Muc11A, CG3795, Pvf1, St3, Utx, Cyp9f3, Porin2, spo, Cyp6a19, egg, spok,
betaTub60D, Apc2, PolE1, fw, CG17571, Mmp2, polo, GstT4, Ets65A, Cht9, Kdm3, eIF3h, Cyp6d4, betaTub85D, Daxx, CG41520, Decay, Pkc53E, awd, Cyp6w1, Pten, luna, Smox, DNAlig4, Hr96,
brm, nej, CG17191, stg, Src42A, Myc, mt:ATPase6, spel1, Prp8, SREBP, CG14780, Cyp6u1, Cyp6a16, E2f2, Idgf3, Cyp6g2, Toll-9, St2, htl, Semp1, Diap2, CG17139, Caf1-105, Mad, bbg,
GstT3, Diap1, Tl, Sos, Pi3K21B, XRCC1, inaC, Cyp4ad1, Eaf, CG32808, Tsp96F, AnxB11, Oatp58Da, trr, HDAC3, Rtel1, eg, Set, Dsor1, sel, Chd1, IKKbeta, hop, Eno, Khc,
Muc12Ea, crc, foxo, Rel, CenG1A, Dp, Rbf2, nbs, btl, rl, Cyp6d5, Sirt1, Pal1, Crk, Eph, CycB, LRP1, Pi3K92E, CG31704, Apc, CG12951, Cdk2, CG32277, E(z), betaTub56D,
trx, Stat92E, HP1b, eEF2, sima, shg, Egfr, Cyp6g1, CG16749, Ilk, CG17919, zfh2, Idgf5, Top2, Idgf2, prd, Xpd, Drice, Dcp-1, AdipoR, Tsf2, Cyp6d2, RNaseZ, Cyp6a22, Akt,
pan, CG6847, Skp2, gbb, Fas3, Cht10
